Gene set: PMC7299312-pgen.1008601.s013.xlsx-Endo IV UP All treatments-Unnamed 12
Species: Homo sapiens
Database: Enrichr library Rummagene signatures
Study: PMC7299312
Set type: gene sets mined from supplementary tables of open-access papers
Resource: https://rummagene.com/

Labelled up (41):
- ARSB (arylsulfatase B)
- B3GNT5 (UDP-GlcNAc:betaGal beta-1,3-N-acetylglucosaminyltransferase 5)
- B4GALT5 (beta-1,4-galactosyltransferase 5)
- BMAL1 (basic helix-loop-helix ARNT like 1)
- BTBD3 (BTB domain containing 3)
- CD151 (CD151 molecule (Raph blood group))
- CHST7 (carbohydrate sulfotransferase 7)
- DERL1 (derlin 1)
- EBF1 (EBF transcription factor 1)
- EMP3 (epithelial membrane protein 3 (MAM blood group))
- ETS2 (ETS proto-oncogene 2, transcription factor)
- FERMT2 (FERM domain containing kindlin 2)
- FST (follistatin)
- GALNT15 (polypeptide N-acetylgalactosaminyltransferase 15)
- HSD17B11 (hydroxysteroid 17-beta dehydrogenase 11)
- ID4 (inhibitor of DNA binding 4)
- ITGB1BP1 (integrin subunit beta 1 binding protein 1)
- LONRF1 (LON peptidase N-terminal domain and ring finger 1)
- LRPAP1 (LDL receptor related protein associated protein 1)
- MAP1B (microtubule associated protein 1B)
- MCUR1 (mitochondrial calcium uniporter regulator 1)
- MDFIC (MyoD family inhibitor domain containing)
- MME (membrane metalloendopeptidase)
- MTR (5-methyltetrahydrofolate-homocysteine methyltransferase)
- NNMT (nicotinamide N-methyltransferase)
- NR1D1 (nuclear receptor subfamily 1 group D member 1)
- PDGFRA (platelet derived growth factor receptor alpha)
- PXYLP1 (2-phosphoxylose phosphatase 1)
- RAP1B (RAP1B, member of RAS oncogene family)
- RAP1BL (RAP1B like (pseudogene))
- RHOB (ras homolog family member B)
- ROR2 (ROR family WNT receptor 2)
- RSPO1 (R-spondin 1)
- SAT1 (spermidine/spermine N1-acetyltransferase 1)
- SFMBT2 (Scm like with four mbt domains 2)
- TGFBR2 (transforming growth factor beta receptor 2)
- TGFBR3 (transforming growth factor beta receptor 3)
- TMBIM1 (transmembrane BAX inhibitor motif containing 1)
- UGP2 (UDP-glucose pyrophosphorylase 2)
- VGLL3 (vestigial like family member 3)
- ZDHHC7 (zDHHC palmitoyltransferase 7)
